Gene list: PMC2896868__F2
Species: Homo sapiens
Database: Harmonizome dataset PFOCR Pathway Figure Associations 2023
Description: Toll-like receptors in kidney disease (Pathway Figure Optical Character Recognition, )
Study: PMC2896868
Link: https://pfocr.wikipathways.org/figures/PMC2896868__F2.html
Set type: pathway

Genes (25):
ATF3 CD14 IRAK4 IRF3 IRF7 LBP MYD88 RELA SIGIRR TAB1 TAB2 TBK1 TIRAP TLR1 TLR2 TLR3 TLR4 TLR5 TLR6 TLR7 TLR8 TLR9 TNFAIP3 TRAF3 TRAF6
